Abnormal thalamic MRI signal intensity
Homo sapiens, Human Phenotype Ontology gene annotations

A deviation from normal signal on magnetic resonance imaging (MRI) of the thalamus.

Identifier: HP:0012696
Parent terms: is a Abnormal thalamus morphology
Child terms with annotated genes: T2 hypointense thalamus (4); Focal T2 hypointense thalamic lesion (11); Focal T2 hyperintense thalamic lesion (5)

Genes with this phenotype in their diseases (10):
- CP (ceruloplasmin): Aceruloplasminemia (ORPHA:48818, occasional)
- FTL (ferritin light chain): Neuroferritinopathy (ORPHA:157846, frequent)
- GFAP (glial fibrillary acidic protein): Alexander disease type I (ORPHA:363717, frequent)
- GTPBP3 (GTP binding protein 3, mitochondrial): Combined oxidative phosphorylation defect type 23 (ORPHA:444013, occasional)
- HEXB (hexosaminidase subunit beta): Sandhoff disease, infantile form (ORPHA:309155, frequent)
- IARS2 (isoleucyl-tRNA synthetase 2, mitochondrial): Leigh syndrome (ORPHA:506, frequent)
- MFF (mitochondrial fission factor): MFF-related encephalopathy due to mitochondrial and peroxisomal fission defect (ORPHA:485421, frequent)
- MTRFR (mitochondrial translation release factor in rescue): Combined oxidative phosphorylation defect type 7 (ORPHA:254930, occasional)
- POLG (DNA polymerase gamma, catalytic subunit): Sensory ataxic neuropathy-dysarthria-ophthalmoparesis syndrome (ORPHA:70595, frequent)
- TWNK (twinkle mtDNA helicase): Sensory ataxic neuropathy-dysarthria-ophthalmoparesis syndrome (ORPHA:70595, frequent)

Further genes annotated to more specific terms (18):
PDGFB TREM2 SMARCE1 COX10 TRAF7 AKT1 BAP1 BORCS8 NF2 CLN8 SCP2 SMO PIK3CA SUFU SMARCB1 DNM1L TERT PTCD3
